Set: rangrf
Species: Danio rerio
Database: FishEnrichr library GO Biological Process 2018
Set type: genes annotated to a Gene Ontology biological process

Genes (52):
- has2 (hyaluronan synthase 2)
- bbs4 (Bardet-Biedl syndrome 4)
- cemip2 (cell migration inducing hyaluronidase 2)
- trib3 (tribbles pseudokinase 3)
- slc8a4a (solute carrier family 8 member 4a)
- dhrs9 (dehydrogenase/reductase 9)
- gdf3 (growth differentiation factor 3)
- zfpm1 (zinc finger protein, FOG family member 1)
- cxxc5a (CXXC finger protein 5a)
- mgaa (MAX dimerization protein MGA a)
- scn12aa (sodium channel, voltage gated, type XII, alpha a)
- bbs5 (Bardet-Biedl syndrome 5)
- cacnb2a (calcium voltage-gated channel auxiliary subunit beta 2a)
- skia (SKI proto-oncogene a)
- lmo7b (LIM domain 7b)
- glis2b (GLIS family zinc finger 2b)
- camk2a (calcium/calmodulin dependent protein kinase II alpha)
- fzd2 (frizzled class receptor 2)
- cacna1c (calcium voltage-gated channel subunit alpha1 C)
- popdc2 (popeye domain cAMP effector 2)
- dharma (dharma)
- dnaaf19 (dynein axonemal assembly factor 19)
- prrx1a (paired related homeobox 1a)
- skib (SKI proto-oncogene b)
- dnaaf1 (dynein axonemal assembly factor 1)
- gata4 (GATA binding protein 4)
- adap2 (ArfGAP with dual PH domains 2)
- cenpf (centromere protein F)
- tbx5b (T-box transcription factor 5b)
- sap30l (sap30-like)
- lrrc10 (leucine rich repeat containing 10)
- bmpr2a (bone morphogenetic protein receptor type 2a)
- pkd2 (polycystic kidney disease 2)
- smo (smoothened, frizzled class receptor)
- wnt11 (wingless-type MMTV integration site family, member 11)
- nek8 (NIMA-related kinase 8)
- atp1a2a (ATPase Na+/K+ transporting subunit alpha 2a)
- dand5 (DAN domain BMP antagonist family member 5)
- mkks (MKKS centrosomal shuttling protein)
- atp1a1a
- ntn1a (netrin 1a)
- nucleolin (nucleolin multifunctional protein)
- bbs7 (Bardet-Biedl syndrome 7)
- chd7 (chromodomain helicase DNA binding protein 7)
- pak1 (p21 protein (Cdc42/Rac)-activated kinase 1)
- tbx5a (T-box transcription factor 5a)
- bmpr2b (bone morphogenetic protein receptor type 2b)
- smad5 (SMAD family member 5)
- meis1b (Meis homeobox 1 b)
- ndrg4 (NDRG family member 4)
- camk2g1 (calcium/calmodulin dependent protein kinase II gamma 1)
- alcama (activated leukocyte cell adhesion molecule a)
